Disease: hypotrichosis simplex
Species: Homo sapiens
Database: GenCC gene-disease validity submissions
Identifier: MONDO:0018914

Genes (7):
- LPAR6 (lysophosphatidic acid receptor 6): supportive (autosomal dominant, Orphanet) PMID:18461368
- DSG4 (desmoglein 4): supportive (autosomal dominant, Orphanet) PMID:16770573
- SNRPE (small nuclear ribonucleoprotein polypeptide E): supportive (autosomal dominant, Orphanet) PMID:23246290
- LIPH (lipase H): supportive (autosomal dominant, Orphanet) PMID:18445047
- RPL21 (ribosomal protein L21): supportive (autosomal dominant, Orphanet) PMID:21412954
- APCDD1 (APC down-regulated 1): supportive (autosomal dominant, Orphanet) PMID:20393562
- LSS (lanosterol synthase): supportive (autosomal dominant, Orphanet) PMID:30401459
